vestibulocochlear nerve development
Rattus norvegicus, Gene Ontology annotations

The process whose specific outcome is the progression of the vestibulocochlear nerve over time, from its formation to the mature structure. This sensory nerve innervates the membranous labyrinth of the inner ear. The vestibular branch innervates the vestibular apparatus that senses head position changes relative to gravity. The auditory branch innervates the cochlear duct, which is connected to the three bony ossicles which transduce sound waves into fluid movement in the cochlea.

Identifier: GO:0021562
Synonyms: acoustic nerve development; CN VIII development; cranial nerve 8 development; cranial nerve VIII development
Parent terms: is a cranial nerve development
Child terms with annotated genes: vestibulocochlear nerve maturation (1); vestibulocochlear nerve morphogenesis (8)
Aspect: biological process
Evidence codes: ISO sequence orthology

Genes annotated directly (4):
- Chrnb2 (cholinergic receptor nicotinic beta 2 subunit): acts upstream of or within, ISO
- Npr2 (natriuretic peptide receptor 2): involved in, ISO
- Pou4f3 (POU class 4 homeobox 3): acts upstream of or within, ISO
- Slitrk6 (SLIT and NTRK-like family, member 6): acts upstream of or within, ISO

Further genes annotated to more specific terms (8):
Nrp1, Rplp1, LOC100360522, Pax2, Atp8b1, Tifab, Neurog1, Nrp2
